RG-1530
Homo sapiens, DGIdb

Targets (86):
- AURKA (aurora kinase A): inhibitor; ChEMBL, DTC, GuideToPharmacology
- CAMK1D (calcium/calmodulin dependent protein kinase ID): DTC
- FER (FER tyrosine kinase): DTC
- RPS6KA3 (ribosomal protein S6 kinase A3): DTC
- ACVR1 (activin A receptor type 1): DTC
- ITK (IL2 inducible T cell kinase): DTC
- MAP2K1 (mitogen-activated protein kinase kinase 1): DTC
- GSK3A (glycogen synthase kinase 3 alpha): DTC
- CHEK2 (checkpoint kinase 2): DTC
- TSSK2 (testis specific serine kinase 2): DTC
- NTRK1 (neurotrophic receptor tyrosine kinase 1): DTC
- MAPK1 (mitogen-activated protein kinase 1): DTC
- PDPK1 (3-phosphoinositide dependent protein kinase 1): DTC
- DYRK1B (dual specificity tyrosine phosphorylation regulated kinase 1B): DTC
- MAP2K2 (mitogen-activated protein kinase kinase 2): DTC
- NTRK2 (neurotrophic receptor tyrosine kinase 2): DTC
- PDGFRA (platelet derived growth factor receptor alpha): DTC
- ROS1 (ROS proto-oncogene 1, receptor tyrosine kinase): DTC
- STK17A (serine/threonine kinase 17a): DTC
- JAK3 (Janus kinase 3): DTC
- GRK5 (G protein-coupled receptor kinase 5): DTC
- LYN (LYN proto-oncogene, Src family tyrosine kinase): DTC
- FLT4 (fms related receptor tyrosine kinase 4): inhibitor; ChEMBL
- CDK5 (cyclin dependent kinase 5): DTC
- MKNK2 (MAPK interacting serine/threonine kinase 2): DTC
- MELK (maternal embryonic leucine zipper kinase): DTC
- PAK1 (p21 (RAC1) activated kinase 1): DTC
- LRRK2 (leucine rich repeat kinase 2): DTC
- TYK2 (tyrosine kinase 2): DTC
- CLK4 (CDC like kinase 4): DTC
- SLK (STE20 like kinase): DTC
- BTK (Bruton tyrosine kinase): DTC
- BRSK1 (BR serine/threonine kinase 1): DTC
- FRK (fyn related Src family tyrosine kinase): DTC
- JAK2 (Janus kinase 2): inhibitor; DTC, GuideToPharmacology
- FLT1 (fms related receptor tyrosine kinase 1): inhibitor; ChEMBL, DTC, GuideToPharmacology
- LTK (leukocyte receptor tyrosine kinase): DTC
- PHKG2 (phosphorylase kinase catalytic subunit gamma 2): DTC
- PRKCD (protein kinase C delta): DTC
- MAPK14 (mitogen-activated protein kinase 14): DTC
- STK3 (serine/threonine kinase 3): DTC
- KIT (KIT proto-oncogene, receptor tyrosine kinase): inhibitor; DTC, GuideToPharmacology
- ALK (ALK receptor tyrosine kinase): DTC
- CDK2 (cyclin dependent kinase 2): DTC
- FYN (FYN proto-oncogene, Src family tyrosine kinase): DTC
- RET (ret proto-oncogene): inhibitor; DTC, GuideToPharmacology
- FLT3 (fms related receptor tyrosine kinase 3): inhibitor; ChEMBL, DTC, GuideToPharmacology
- PAK4 (p21 (RAC1) activated kinase 4): DTC
- PLK1 (polo like kinase 1): DTC
- CLK2 (CDC like kinase 2): DTC
- PRKAA1 (protein kinase AMP-activated catalytic subunit alpha 1): DTC
- INSR (insulin receptor): DTC
- CDK1 (cyclin dependent kinase 1): DTC
- IRAK1 (interleukin 1 receptor associated kinase 1): DTC
- PDGFRB (platelet derived growth factor receptor beta): inhibitor; ChEMBL, DTC
- TAOK1 (TAO kinase 1): DTC
- LIMK1 (LIM domain kinase 1): DTC
- LCK (LCK proto-oncogene, Src family tyrosine kinase): DTC
- CHEK1 (checkpoint kinase 1): DTC
- MST1R (macrophage stimulating 1 receptor): DTC
- PKN2 (protein kinase N2): DTC
- TNK2 (tyrosine kinase non receptor 2): DTC
- SRC (SRC proto-oncogene, non-receptor tyrosine kinase): DTC
- PTK2 (protein tyrosine kinase 2): DTC
- PLK3 (polo like kinase 3): DTC
- EPHA2 (EPH receptor A2): DTC
- ERBB4 (erb-b2 receptor tyrosine kinase 4): DTC
- PRKCG (protein kinase C gamma): DTC
- GSK3B (glycogen synthase kinase 3 beta): DTC
- MAPK9 (mitogen-activated protein kinase 9): DTC
- BLK (BLK proto-oncogene, Src family tyrosine kinase): DTC
- IRAK4 (interleukin 1 receptor associated kinase 4): DTC
- CSF1R (colony stimulating factor 1 receptor): DTC
- FGFR3 (fibroblast growth factor receptor 3): DTC
- CDK7 (cyclin dependent kinase 7): DTC
- EGFR (epidermal growth factor receptor): DTC
- CSNK2A1 (casein kinase 2 alpha 1): DTC
- MAP4K2 (mitogen-activated protein kinase kinase kinase kinase 2): DTC
- KDR (kinase insert domain receptor): inhibitor; ChEMBL, DTC, GuideToPharmacology
- PLK4 (polo like kinase 4): inhibitor; ChEMBL, DTC, GuideToPharmacology
- FGFR2 (fibroblast growth factor receptor 2): inhibitor; ChEMBL
- SYK (spleen associated tyrosine kinase): DTC
- NTRK3 (neurotrophic receptor tyrosine kinase 3): DTC
- SRPK1 (SRSF protein kinase 1): DTC
- FGFR1 (fibroblast growth factor receptor 1): inhibitor; ChEMBL, DTC
- SGK2 (serum/glucocorticoid regulated kinase 2): DTC
